Klf4 (Kruppel-like transcription factor 4 (gut)) (part 5 of 5)
Mus musculus, TFLink, small- and large-scale evidence

Targets, continued:
Elac1, Faap20, Hoxc10, Lyar, Pdia6, Anxa1, Rigi, Lias, Gpc4, Zfp791, Rnf2, Ethe1, Rnf43, Brd9, Tmem35b, Stc2, Garre1, H2bc4, Steap3, Atp5pf, Zfp830, Kctd17, Arhgap15, Whr1, Psme3,
Cfap100, Trbj2-2, Ism2, Synpo, Casp9, Slc2a10, Cxcl14, Katnal2, Vamp2, Uhmk1, Lrrc72, Gpr173, Muc17, Tfap2b, Zfp944, Akap7, Ddc, Prps1l3, Ucn, Ly6g2, Lamp2, 4933415A04Rik, Tmem170, Cmtm3, Mroh3,
Itgb5, Guk1, Slc35a5, Ifitm6, Stxbp4, Errfi1, Pld1, Ahi1, 1600014C23Rik, Uhrf2, Cyc1, Hint1, Ssr3, Il36b, Card9, Csad, Prkag2, Zbtb40, Eef1e1, Dsg4, Tjp1, Avpi1, Vezf1, Or2g1, Gm8113,
Ermardl2, Arhgap6, Kctd13, Cfap97, Orai3, Omg, Pnpla3, Hacd1, Ormdl3, Zfp518b, Zfp704, Tor1aip1, Pkn1, Urod, Mrc2, Gm20431, Zfp998, Slc25a23, Tcf4, Rbbp5, Kctd7, Wbp11, Dpp7, Dennd5b, Net1,
Meox1, Clns1a, Snap23, Kynu, Map3k1, Klhl42, Mtmr6, Nrtn, Speer3, Mrps23, Ubl3, Supt20, Or5d45, Ccnb1, Rev1, Wnt4, Hrob, Idh3b, Pdgfra, Efnb3, Immp1l, Pabpc1l, Slc66a1, Ldb3, Fam193b,
Cdkn1a, Snai2, Bcat2, Znhit3, Copz1, Inhbb, Paxip1, Yaf2, Zfp457, Stx8, Sav1, Txlna, Trnp1, Heca, Zdhhc14, Gmfb, Aph1b, Ints12, S100a9, Slc66a3, Ehmt1, Tpm3, Gata3, Ppm1k, Acaa2,
Xxylt1, Tzmp1, Slco1a6, Arhgef15, Alkbh3, Klhl1, Cdc25c, Slc26a6, Tceanc, Tcf25, Ipmk, Tmem119, Gyg1, Vax2, Polr3a, Gm14190, Crmp1, Sync, Cxcl17, Rbms3, Wdr93, Arl5b, Cep63, Rragb, Clptm1,
Ankrd26, Csgalnact1, Parva, Uba5, Zdhhc8, Fhip2a, Spon1, Hspg2, Usp44, Ets1, Asb1, Senp1, Pom121l2, Rhpn2, Art3, Or6c208, Zfp141, Gstt2, Tbc1d15, Mef2d, Mtmr2, Ctsf, Tpcn1, Bag2, Slit1,
Adamts17, Cfap57, Tmx4, Ift54, Dhrs1, Fbxl19, Ccdc88c, Zfp707, Gprasp2, Tbl1xr1, Gm20715, Rhbdl1, Mrps25, Gbgt1, Smoc2, Fam171a2, Ccdc89, Nr6a1, Trmt13, Phf2, Or6ae1, Magea13, H2-DMb2, Rgl1, Glt8d1,
Ppat, Rusc1, A930033H14Rik, L3mbtl1, Ptges2, Gpr162, Or5an1, Dohh, Pi15, Pex16, Ttc29, Cerk, Cabp4, Or6k4, Celsr3, Spop, Reep6, Ntn5, Pigw, Wipf1, Loxl1, H2bc18, Trps1, Rsph6a, Ptger3,
Pygm, Rusc2, Cops4, Mblac1, Slc39a7, Drc1, Sart3, Rnft2, Slc41a1, Gm10309, Klhl32, N4bp2l1, Sorbs3, Cand2, Col6a2, Mapkapk5, Gper1, Dennd2d, Usp40, Gsdmd, Cyb5b, Tyw1, Bmp8b, Dennd2a, Foxa1,
Ptpru, Adamts10, Papln, Sugt1, Mx1, Cetn2, Dipk1b, Nudt1, Mfap1b, Myo5c, Bbc3, Ptprk, Kif13b, Ntng1, 4933408J17Rik, Plppr4, Mzt1, Pgls, Chadl, Herpud2, Usp22, Isoc1, Psca, Polm, Rtn4,
Echdc1, Nfib, Acvr1c, Nacad, Hapln2, Slc39a9, Micu3, Dennd5a, Slc12a7, Cnpy2, Zfp637, Trav13d-4, Etv5, Gpatch4, Smco3, Tex14, Bhlhe40, Ighv1-54, Rps11, Krtap1-5, Igsf1, Lpo, Pex5l, Kcnt1, Cdca3,
Adgrg3, Trbv31, BC029722, Emp3, Trim62, Srm, Eloc, Zfp1008, Socs1, Zfp85, Pald1, H2-T24, Rexo1, Pnma2, Thg1l, Tnnt1, Tas1r1, Pla2g4a, Tas2r137, Senp8, Supt5, Gm5134, Rubcn, Ovol3, Mtrf1,
Bmerb1, Cspg5, Asphd1, Vstm4, Yes1, Xrcc2, Tent5b, Snrpa, Dclre1b, Sec16a, Prrc2b, Grb14, Dcaf17, Marchf4, Rtn3, Psmd4, 2210016L21Rik, Qtman, Eif4enif1, Rpgr, Mmp13, Ankrd27, Spcs1, Anxa5, Ntmt1,
Slc23a4, Relb, Pcdhgb2, Tmprss11d, Asic1, Nt5dc1, Rbm7, Znrd2, Alg10, Serp2, Etfb, Zfp532, Clca4b, Ythdf1, Pth1r, Gk5, Adgrb1, Gpx5, Atg16l2, Ccdc66, Pola1, Coa7, Anapc10, Fn3krp, Rpl11,
Ppargc1b, Fcgbp, Mmp24, Tmem268, Slc35a2, Dvl2, Nrbf2, Otud7a, Rbx1, Zfp280b, Cyp4x1, Gucy1a1, Skida1, Pwwp2a, Zfp74, Lhfpl7, Traj29, Dnah17, Clspn, Rbbp7, Msl3, Rpl37a, Lcor, Sct, Tnip3,
Chl1, Vps39, Radx, Mvb12a, Kmt2a, Fbxo46, Rpl39, Mfsd2b, Tkfc, Gpcpd1, Myorg, Rdh5, Ptprj, Nol7, Cdk5r2, Serpina11, Cda, Spink11, Ppm1g, Pnpla2, Taok1, Sumf1, Cfap126, Ceacam20, Myh11,
Pcdh19, Pelp1, Cyth1, Mis18bp1, Zscan26, Dmap1, Gm826, Ccdc146, Stpg3, Idi2, Abcg4, Ets2, Zfp449, Retnla, Atp23, Tmem54, Celf5, Marchf6, Sf3a1, Dgke, Recql, Selenow, Masp1, Fez1, Terf1,
Phyh, Sipa1l2, Sco2, Nr4a1, Ccdc6, Clmn, Uqcc2, Ttc23l, Mepce, Seh1l, Gtf3c4, Polr3b, Cdv3, Med4, Foxs1, Trmu, Fastk, Snrpg, Tm6sf2, E130116L18Rik, Upf2, P2ry2, Macir, Ska3, Dhrs2,
Haus8, Eeig2, Otop3, Irak3, Marveld3, Gm9996, Zfp467, Hnrnph3, Marcksl1, Slc7a3, Kbtbd12, Kcnh1, Fam111a, Slc1a4, Thop1, Esyt2, Mettl16, Lrfn5, Zfp418, G6pdx, Or5w15, Nlrp6, Psap, Ripor1, Pold2,
Kdm3b, Abcb6, Atp1b1, Dhrs7b, Slc19a1, Slc31a1, Pnldc1, Slc43a1, Ica1, Slc1a1, Cacna2d4, Cers3, Tmem68, Pdgfa, Trmt5, Dysf, Dhx57, Mib2, Tgfbrap1, Mrfap1, Trabd2b, Slc17a8, Ndufb2, Bdh2, Tmem128,
Ccdc51, Cacnb3, Nefh, Vasn, Nr0b1, Emd, Plau, Apex1, Tank, Frmd3, Ccdc180, Ugt1a2, Ptrhd1, Utp18, Or8b41, Cldn11, Sec14l3, Sgta, Tlcd5, Tcte2, Trpc6, Hpcal1, Gm17332, Rraga, Zfp143,
Npr3, Pdcd6, Aldh3a1, Tasp1, Gpr85, Sdhd, Slc13a3, Gm14401, Klk9, Afmid, Synj2, Mill1, Ezh1, Cysltr2, Hectd1, Usp1, Ammecr1l, Tmt1a2, Cenpu, Dnph1, Cog8, Ccdc39, Gna12, Slc6a16, Ppp1r13l,
Irf5, Zfp764l1, Nipal4, Mob4, Npy, Calcoco1, Zc3h12c, Pappa2, Wdr90, Myo18a, Tbx15, Fzd7, Zfp874b, Cracdl, Fam227a, Hint2, Sec31b, Dusp12, Zfp367, Fgf20, Sh2d1a, Polg2, Cant1, Rcc1, Tmem178,
Catsper2, Pde9a, Spata6l, Rsbn1l, Pou2af3, Dnajc30, Mdh1, Arid4a, Mpv17, Cd247, B3gat3, Ccser1, Dennd11, Nnt, Tyms, Gatd1, Stimate, Ctdspl, Rest, Stx2, Cntf, Nphs1, Get3, Ier3, Ntf3,
Zkscan14, Chchd1, Mtmr11, BC051142, Rps6ka3, Jsrp1, Hexa, Il7, Pmvk, Tmem223, Gimap6, Or51a42, Tlcd4, Grk4, Leg1, Elp4, Tmed4, Pkd2, Wdr13, Eps8l2, Esco1, Ttc4, Mtf2, Tunar, Sh3tc1,
Rap1gap2, Stkld1, Akr1c13, Mtx2, Spats1, Rbfox3, Tdo2, Daam2, Dthd1, Neil3, Gm10719, Fgf7, Jmjd4, Hpn, Slc12a6, Ctdp1, Lhx8, Phf21a, Dop1b, Gm28036, Mylk3, Acat1, Hadhb, Det1, Cer1,
Trpm7, Kif15, Ddr2, Grtp1, Kat2b, Ap1m2, Psmd2, Zbtb45, Plag1, Padi3, Slk, Zfp329, Nr1d2, Harbi1, Osm, Abraxas2, Lsg1, Rasd1, Ddx19a, Cfap299, Gemin7, Rundc3b, Nsg2, Dydc1, Hmgcs1,
Ear14, Sec24c, Cd22, Stk33, Scp2, Cfap44, Kcns3, Cav3, Bri3, Tmem167, Tbx1, Pkig, Slc7a10, Gtf2a1, Foxi2, Ugt8a, Spata18, Vav2, Cacng7, Casc3, Dnah7c, Mafb, Atf6b, Swsap1, Rimklb,
Smim35, Unc5c, Camta2, Trpm8, Caprin2, Plekhb1, Ndufc1, Eef1akmt2, Rln3, Rbm5, Zfp282, Map4k2, Gls, Gm5617, Mthfd2, A430033K04Rik, Icam1, Setd6, Serpinb3a, Plekha5, Bhmt2, Ddx50, Hscb, Dnmbp, Marveld2,
Padi6, Galnt7, Ccdc137, Hapln1, Chac2, Dtd1, Lrrc8e, Otogl, Prrc1, Lipo4, Klf15, Bltp3a, Large1, Ubl4a, Rcor3, Rcbtb1, Taar2, Gpr161, Wdr95, Obi1, Mlxipl, Mrpl10, Lrba, Tuba3a, Pmaip1,
Naalad2, Vamp1, Meaf6, Zc3hc1, Mx2, Pax2, Zbtb48, Hk1, Entpd3, Npm1, Rbbp8nl, Chrnd, Gins4, Tmem107, Nox4, Adam10, Zfp518a, Api5, Kcnn2, Prokr2, Krcc1, AW146154, Trim67, Slc15a1, Krt10,
Mon1a, Pgap6, Dmac1, Or4z4, Arhgef40, Becn1, Ttc27, Uqcrfs1, Cfap54, Rps6kb2, Galnt1, Mertk, Ncaph2, Tep1, Rab3il1, Btf3, Mocs2, Tanc2, Fam50a, Apbb3, Gdi2, Hnrnpul1, Diablo, Rprm, Dock10,
Cd24a, Sema4f, Csnk1g3, Fam216a, Plekha4, Parvg, Zfyve1, Prr23a4, C1ql2, Med21, Acyp1, Ubr3, Adgrl1, Yju2b, Max, Rpl24, Eif4ebp3, Elk4, Fut8, Tmem270, Dcst1, Haus5, Cpeb4, Hes2, Chrna9,
B3gnt5, Or11a4, Cc2d1a, Tcea1, Tyw2, Gpr83, Rps16, Tspan11, Rab4a, Aff1, Dpysl2, Gng4, Kremen1, Cimip3, Grik5, Gas1, Atp6v0a1, Pfkp, Coasy, Slc8a3, Gm10717, Slco4a1, Phf21b, Zfp703, Wfdc2,
Mrpl50, Rnf182, Mfap5, Ermp1, Dph6, Stx16, Kazn, Cnpy3, Cdk16, Rhot2, Noc4l, Tmem256, Rsbn1, Coa8, Mrgprg, Tha1, Slc39a8, Isg15, Tmem40, Glipr2, Elovl5, Foxj2, Gdf3, Patj, Myo19,
Rnf157, Mroh1, Ldhal6b, Ccdc78, Mtnd3, Nlrp9c, Stard13, Stk32a, Wasf3, Kcnk10, Gm10190, Panx2, Mlx, Hsd17b8, Parp16, Bcl11b, Selenov, Smyd4, Zfp384, Fcho2, Npc1, Nppc, Pcdhga1, Spink10, Prox2,
Igkv12-98, Sparc, Bcl2l15, Catsperg1, Surf2, Plagl2, Parp10, Nln, Gm10721, Fancd2, Acly, Plpp7, Slc25a36, Rufy4, Slc1a2, Tas2r41, Zfp560, Mapk8, Omp, Tprkb, Gm10959, Gpr37, Taf1c, Gnal, Kcnj12,
Aqr, Fam181a, Otud1, Tor1b, Crtc3, Gypc, Ltbp1, Specc1, Notch1, Ina, Tpd52l1, Commd1b, Tmt1a3, Hist1h2ap, Ube2t, Kif9, Spdye4b, Grm8, Tnk2, Marchf1, Borcs8, Nfil3, Pygo1, Sars2, Fabp7,
Pes1, Inha, Vps36, Rpp25l, Adss2, Il31, Taf1b, Sdcbp, Gm12185, Cytip, Dlg5, Fbxw27, Spn, Enpp2, Gopc, Ttll11, Abcb1a, Rorc, Slc36a4, Ssna1, Zfp799, Tmx1, Eprs1, Vamp4, Spc25,
Chkb, Prm3, Tmem50a, Xirp2, Adamts6, Ccni, Serpinb6b, Greb1, U2af2, Hs3st4, Ilf2, Smc1b, Fmo4, Zcchc14, Dhx32, Cbr2, Zfp526, Dyrk1b, Ddx39a, Ak5, Fam163a, Tubgcp4, Iffo1, Slc7a6os, Lipm,
Kctd3, Tedc1, Scaf11, Wdr83os, Herc3, Gfi1b, Psmb8, Shld1, Rnf44, Tcof1, Cadm3, Peli3, Ncf2, Cd6, Nacc1, Adsl, Gprin2, Ngf, Creb5, Glg1, Ift172, Eva1b, Ppp4r4, Ptcra, Prmt9,
Nlrp3, Eva1c, Odad3, Necap1, Snx22, Dynlt4, Arhgef37, Csnk1e, Wdr81, Arl14, Jhy, Abhd3, Mafa, Krt15, Snta1, Rtl1, Piwil4, Hoxd1, Rev3l, Wdr7, Them6, Nop2, Acyp2, Nipsnap3b, Msn,
Cyp20a1, Pex7, BC024978, Slc6a13, Yod1, Actr10, Zfp184, Zmynd19, Copz2, Fcgrt, Zdhhc13, Pld6, Tmx2, Kctd4, Ctdsp2, Bik, Asphd2, Prkaa2, Dusp14, Emg1, Speer4c2, Igsf3, Fndc10, Avil, Bub1b,
Tmem230, Gtf3c2, Plcb3, Wdr70, Tatdn2, Enkur, Lonrf3, Rad51ap2, Xrcc5, Postn, Dock1, Slc16a12, Zcchc24, Lancl3, Muc5b, Pnpla8, Saxo1, Jph1, Lrrc15, Prg2, Ndufs3, Nip7, Cep19, Polk, Ripply3,
Esco2, Tshz1, Tubb2a, Heg1, Vps51, Med12l, Dsg1a, Acss2, Nanp, Eri2, Fbxo30, Rgl3, Sap30, Cenpa, Prdm2, Insig1, Proser1, Dctn5, Rif1, Cep95, Nbl1, Zfp160, Nptx1, Lamc2, Sh3bp5l,
Cops7a, Cfap251, Ndrg2, Chchd4, Tlx2, Gm49342, Vps53, Als2cl, Stim1, Gabrr2, Ryr1, Ctcf, Emc1, Cnga1, Fbf1, Tmem64, Frs2, Dyrk4, Itgav, Mgat4a, Defb21, Pdzd8, Ivns1abp, Prdx6, Mb,
Fam107b, Grin2d, Slc25a35, Syvn1, Dclre1a, Lsm14a, Eif3e, Ccnd3, Pip4p1, Gjd3, Sigirr, Por, Zfp563, Tmem169, Jkampl, Taf13, Lrrn4, Ifit1, Zfp189, Dym, Sema3c, Gm20517, Ufl1, Clec4g, Cysltr1,
Eaf2, Prtn3, Klf8, Gon4l, Il33, St6gal1, Cs, Mroh4, Rgs22, Zfp729b, Ints9, Defb42, Imp4, Gemin2, Htr2a, Abcc2, Dync2li1, Cbln1, Fgfbp3, Adam11, Tulp1, Eps15l1, Stard8, Colec12, Adcy9,
Ikzf2, Nfkbie, Pigo, Tbca, Eif2ak4, Poli, Slc26a11, Txn2, Armh4, Chchd3, Pwp2, Bnc2, Odf1, Slf1, Map3k20, Ggt6, Pfkl, Clmp, Lrrc51, Fndc3a, Scin, Iqgap1, Cd300e, Eomes, Rhbdd1,
Erfe, Dsg1b, Fcrla, Vegfb, Foxr1, Atxn2, Sebox, Krtap15-1, Gpsm3, Rpl32, Map3k11, Tspan5, Or2b11, Prdm6, Dpm3, Tial1, Acp2, Acot8, Txnl4a, Cpd, Plekhm1, Bhlha15, Zdhhc18, Rhog, Tmed7,
Cavin1, Tnpo2, Poc1b, Dram2, Ciao2a, Psma4, Hsd17b12, Fbxo15, Ngef, Slc51a, Zmat4, Rint1, Cxcl16, Cysrt1, Spaca4, Nav3, Brf1, Nrg4, Oplah, Crhr1, Tagln3, Plcl2, Ndufs7, Acrbp, Trap1,
Ube2z, Mapk11, Fes, Sbk2, Fam131a, Slc39a6, Gm43302, Megf9, Cenpt, Fam3b, Syn3, Myo1c, Alg11, Tmem240, Sstr4, Chit1, Bhmt, Asap3, Psmd5, Ngly1, Zfand1, Atxn2l, Pex10, Btbd3, Adat1,
Ppip5k1, Dnlz, Mrps34, Naa40, D930020B18Rik, Ifi211, Mrgpre, 1700025B11Rik, Lmbr1, Peli2, Wars2, Tmem179, Atp8b4, Vkorc1, Ints7, Cdk7, Wdpcp, Nipal3, Zim1, Ttf2, Smim14, Gar1, Hspa1a, Cenpl, Ptgs1,
Dnajc18, Elp6, Stxbp5l, Ccdc73, Ly75, Dync2i1, Sugct, Dph7, Atg4b, Mei4, Nme2, Myo9b, Rag1, Pbld1, Msc, Aven, Sema3g, Cacna2d1, Mlh1, Gak, Chst15, Arsb, Gm27021, Hsd11b1, Qdpr,
Gm10645, Glrb, Sfmbt1, Htra2, Plaa, Grin1, Asb4, Hoxb5, Ccnf, Gm10549, Sucnr1, Dnajb5, Pcolce2, Slamf6, Tbc1d13, Gdf10, Ovol2, Cpsf6, Jmjd8, Btbd16, Pbx3, Fdft1, Pwwp2b, Tmcc2, Or2y17,
Mllt10, Tshr, Polr2d, Cdh23, Sycp3, Gsx1, Ctu1, Tgif1, Kat14, Slc25a10, Unc5b, Prrt1, Sox11, Epn3, Phrf1, Ddx31, Samd4, Med16, Tlnrd1, Ypel4, Dhx29, Npepl1, Ercc4, Rgs16, Zfp949,
Set, Fev, Csf1r, Gadd45b, Ndufa12, Lsm12, Ppcs, Mapk12, Cyp46a1, Cep57l1, Drg1, Ell, Lgals9, Lyn, Tmem91, Tcp11, Txnrd3, Snrnp40, Mtrf1l, Airim, Tnfsf12, Pcsk6, Gm20449, Ccdc134, Tom1l1,
Uqcrc2, Erbb2, Armc2, Zbtb43, Gars1, Proc, Senp7, Ca2, Dolk, Polr1c, Pepf, Tspo2, Polr2j, Ago1, Crb1, Exoc8, Arhgap29, Tgfb3, Ccdc169, Ptp4a3, Suz12, Txndc11, Gfod2, Sytl2, Tle1,
Camp, Kif26b, Pdik1l, 1700028J19Rik, Zbtb7b, Ssbp1, Itpripl2, Ndc80, H2-M3, Foxk2, Ggact, Romo1, Cr2, Copb1, Nin, Gm10974, Cdhr1, Whrn, Naa11, Hspa1b, Prdm5, Unc119, Atp5if1, Ryr3, Nfe2l1,
Rbm25, Cmc2, Hspa5, Or9s15, Cdpf1, Fscn2, Abcb1b, Dbnl, Cops3, Mms22l, Adk, Tbk1, C1qtnf6, Rell1, Ppp1r42, Apol9b, Armh3, Lgi4, Sectm1b, Abcf3, Pcbp4, Cep85l, Bpnt1, Brwd1, Sdccag8,
Dcun1d5, Tm4sf4, Herc4, Cdk20, Mta3, Eef1b2, Zfp951, Zfp202, Capn10, Nhlrc2, Top1, Ptger4, Hltf, Ofd1, Zfyve19, Rab34, Tmppe, Gm4861, Lgi2, Comtd1, S100a11, Gpr39, Kctd12, Micall2, Klhl15,
Ctxn1, Tnfrsf1a, Hs6st1, Riok3, Zfp24, Tgfa, Rnf114, Usp33, Pabir1, Ipcef1, Dusp18, Slc16a3, Mycn, B3galt4, Gcnt4, Selenos, Elmod3, Tle3, Degs1, Ppp1cb, Nanos2, Ino80b, Shisa4, Dynll2, B4galnt3,
Tomm5, Ajuba, Ttll3, Ubqln3, Gnb4, Cdk5rap1, Uxt, Polr2f, Adamtsl3, Bmpr1b, Rxfp3, B3gnt4, Rfx1, Tsn, Etf1, Impdh2, Mob3b, Cenph, Sgk1, Bloc1s3, Tepsin, Optc, Txlnb, Dhx16, Gfm1,
Fibcd1, Wrnip1, Eci2, Ing3, Zfp277, Msl2, Nmnat1, Gtpbp10, Rcor1, Kansl2, Gatm, Fastkd5, Mtmr3, Rft1, Shank3, Dus3l, AU041133, Glis3, Cnpy1, Cntnap2, Plrg1, Rem2, Mtx3, Clic6, Chchd2l2,
Evi2a, Tgfbr2, Nlrc3, Atrx, Tle2, Pkn2, Dennd1a, Cul2, Nck1, Mrpl39, Fcnb, Rpe65, Garin5a, Fut4, Klhdc1, Abhd18, Plcg1, Ntrk2, Alpk1, B9d2, Ctps1, Xaf1, Kng2, Nkain1, Tmem218,
Cish, Epb41l3, Rgs2, Gpat3, Vipr2, Tspyl5, Lyrm9, Zfp112, Elmod2, Bphl, Nup42, Brca2, Btbd2, Glra1, Pgam5, Sobp, Vav3, Zc3h11d, Zfpm1, Ccs, Chn2, Chd3, Gtf2h1, Noa1, Gpx4,
Fgl2, Entrep1, Fam53b, Scd4, Frmd4a, Carinh, Adar, Homez, Rnf13, Btg1c, Themis2, Ptpre, Rps14, Zfp354a, Cacnb4, Slc7a5, Mzt2, Iqck, Mal, Sun2, Bak1, Zfp455, Prlr, Sec14l4, Npdc1,
Sirt2, Aqp11, Herc1, Anks6, Etv4, Syce3, Las1l, Mrps10, Aspscr1, Serp1, Adamts20, Aida, Avl9, Rasgrf2, Krt24, Nefl, Lrrc66, Plcb2, Gcsh, Sbf2, Mical1, Cnr2, Slc5a10, Tcf24, Dnajc1,
Traf1, Tmem87b, Gjc1, Snx13, Lyset, Bdnf, Gpld1, Calcb, Ppme1, Col4a5, Dnaaf19, Ctns, Lonp1, Neil2, Fitm2, Mad1l1, Ahnak, Topors, Ppp1r7, Otulin, Zfp524, Hsf2, Abcc9, Fryl, Supt7l,
Tstd1, Slc16a9, Or10p21, Actr6, Chst12, Prss3b, Tmem106a, Adm2, Ube2s, Smarcad1, Nav2, Prdm12, Tmem74b, Gsap, Spon2, Prmt3, Trim12a, Ptpn5, Akp3, Trip13, Psma5, Zfp383, Arl16, Ldb1, Fbxl16,
Zbtb14, Zw10, Map1lc3b, Creb3l1, Wnt2b, Ccbe1, Smim26, Rsph9, Get4, Cttnbp2, Cpm, Wasf2, Cnr1, Usp50, Lrwd1, Il1rl1, Cul9, Wnk1, Trnau1ap, Sorcs2, Hlf, Nat9, Slc1a5, Pgbd1, Grik3,
Hs1bp3, Desi1, Septin1, Klre1, P3h3, Pi4k2a, Ddt, Tamalin, Prkag1, Adrm1, Cyp4f14, Mycbp, Nudt16, Smg6, Ttk, Borcs6, Zfp580, Coq2, Ednrb, Ccng2, Hic1, Gucy2g, Amz1, Slc16a5, Gimap9,
Zfp617, Gnb1, Jarid2, Tcaf2, Eif4e, Rheb, Gm37388, Dleu7, Fam222a, Zfp236, Egfl7, Timm22, Pdzd11, Alg2, Dipk1a, Zfp758, Dgkq, 4930516K23Rik, Itprip, Nherf2, Atl1, Arhgef5, F2rl3, Gramd1b, Map3k7,
Klrk1, Snrpd2, Lemd3, Polr1has, Rab7, Ccdc110, Pgm3, Dnah12, Sptbn1, Fstl5, Zfp618, Slc4a8, Pebp1, Vps37b, Kcnh5, Ikbkg, Hspe1, Atf4, Ift81, Cep126, Cfap45, Tmem39b, Prss52, Folr1, Wdr86,
Tmem175, Phyhip, Sft2d1, Evi5l, Lztr1, Kndc1, Hrh3, Clcn5, Sf3a3, Asb6, Fbxl3, Vps45, Adcy5, Hddc2, Prkacb, Myoz2, Elac2, Dclk2, Gm1968, Krt42, Ccdc112, Nelfa, Ubash3b, Baz1b, Gjb6,
Cfb, Vpreb3, Creld1, Btbd7, Apon, Cep70, Zswim1, Cd48, Ncoa2, Ccm2, Zfhx4, Col28a1, Wbp1l, Anxa2, Oxsm, Rbm20, Dld, Spink13, Rab35, Mettl4, Kif23, Mbd2, Psmc4, Nek8, Zscan21,
Lrrc40, Kif3a, Tmem106c, Atrip, Mrpl54, Ndufs5, Grem2, Duoxa2, Spata31d1d, Hrk, Otos, Nsl1, Meak7, Spmap2, Zfp992, Mib1, Tagap1, Pde11a, Tmem217b, Or52h2, Polr2b, Pcx, Otub2, Dnaaf4, Trim9,
Prph, Cited4, H1f8, Slc2a13, Chst13, Rfng, Zc3hav1l, Cdc5l, Fchsd1, Pgm1, Efhd2, Hp1bp3, Prdm15, Zfp39, Coq10b, Rapgef6, Rnf40, Gm6658, Krt33a, Mims2, Tbck, Gnai3, Ubl5, Alox8, Cend1,
Irs1, Ppp1ca, Copg1, Inpp4a, Efhb, Pard3b, Tmco6, Agpat3, Irak1bp1, Anln, Gm38392, Nmnat3, Mcemp1, Ccdc28b, Wasf1, Brap, Kcns2, Chd1l, Il20ra, Ykt6, Kif6, Taar7f, Leprotl1, Eddm13, Rassf1,
Ddost, Mkrn2, Bub3, Ugcg, Gm10384, Setd1a, Pop4, Kctd12b, Psd3, Myadm, Ift80, Nsmce1, Cebpg, Nrp2, Cnnm1, Arhgap40, Rtcb, Setmar, Clcnka, Tceal8, Nutf2, Papss1, Cdkl1, Lrrc27, Tnfrsf13c,
Tmem221, Zfp954, Itm2c, Ccne1, Srgn, Brpf3, Selenoh, Fan1, Nab1, Ngrn, Fnip2, Rsad2, Ccnd1, Hpdl, Pdpk1, Bace1, Cyp2j6, Rnf10, Naa16, Kdm4a, Orc3, Ca7, Gatad2a, Ralbp1, Alpi,
Muc2, Zfp932, Cdkn2c, Ccdc166, Gstp1, Pfkfb4, Zfp346, Bsx, B4galt4, Boll, Pcnt, Dimt1, Zfp28, Samd13, Elof1, Cfap20dc, Cmklr2, Jpt1, Rab5if, Gart, Strn3, Trim13, Sptan1, Wdr53, Lig4,
Lef1, Hyou1, Surf1, Klhl6, Nrn1l, Diras2, Coa6, Aprt, Hgsnat, C730034F03Rik, Teddm2, Abcd1, Rcc2, Actr2, Prim1, Slc30a4, Rtl8b, Derl2, Abl1, Blvrb, Tek, Hnf1b, Ica1l, Denr, Sap25,
Angptl7, Ezr, Tcp1, Gli1, Gpn1, Ush1c, Armc6, Tshz3, Bloc1s6, Fancd2os, Slc25a39, Nsun7, Has2, Hspa4l, Gcnt2, Hnrnpa2b1, Psat1, Fry, Tmem200c, Utf1, Adcy4, Rad54b, Brd4, Foxn4, Cisd3,
Senp5, Chd6, Ly6e, Ifitm3, Srrm4, Tmem275, Dusp19, Spag9, Elf4, H2ac7, 6330409D20Rik, Cenatac, Nubp2, Gje1, Paqr5, Ndufab1, Bglap3, Psd4, Atad2b, Wars1, Mgll, Pla2g12a, Tsnax, Dusp22, Gon7,
Septin4, Med6, Snx24, Plekhg4, Wapl, Zfp663, Med10, Lpar1, Peli1, Pmis2, Polr3e, Fmnl1, Tlcd2, Kcnip3, Slc25a34, Sppl2b, Pdia4, Rps6kb1, Shc4, Slc35g1, Gpd1l, Rnf214, Sprr1b, Ndufaf4, R3hcc1,
Zfp804b, Nectin1, Arhgef19, Tsc22d4, Sephs1, Vstm5, Cacng4, Slc5a9, Ptbp3, Gpatch2l, Klhl5, Morn1, Slc4a9, Gm15737, Rnf208, Pbx2, Dync1i1, Angpt4, Oprk1, Arv1, Gm2381, Tex19.1, Ube4b, B4gat1, Dbil5,
Ifna4, Tnip1, Cep44, Fem1b, Mrgprf, Rpl19, Ighv1-69, Mpc2, Rfx5, Ccn2, Emc8, Dock7, Man1c1, Gdf15, Med31, Syne4, Pts, Ints4, Mrpl41, Trim58, Uchl3, Bri3bp, Gbp6, Ccnd2, Clip1,
Atp10b, 4930444P10Rik, Nbas, Mrpl30, C1qbp, Bloc1s4, Myom1, Prr18, Insrr, Taok3, Tbc1d32, Cnot10, Pdzk1ip1, Ccdc18, Olfml2a, Dmac2l, Ccdc15, Atp2a3, Tph1, Pdp1, Ppp2r2b, Rnase12, Abtb1, Pdzk1, Plk2,
Dcph1, Axdnd1, Haus4, Rab40c, Arfgap1, Aqp1, Fam98a, Eif3l, Scml4, Elmo2, Psmd7, Rhobtb1, Ppp1r14b, Sfxn5, Trim15, Mterf1b, Dio3, Fahd2a, Ywhaq, Samd14, Lsamp, Slc24a2, Hic2, Brd1, H3c1,
Zfp174, Pla2g4c, Auts2, Tmigd1, Cfap52, Cdr2, Ino80e, Sppl2c, Tnnt2, Skap2, Col4a4, Fggy, Kirrel1, Aebp2, Jrk, Nxnl2, Flii, Klk1b24, Pias2, H2bc9, Ager, S1pr1, H2ab1, Fut10, Mab21l4,
Ireb2, Zdhhc19, Sod2, Or10h28, Mterf2, Abcf1, Fam167b, Smad4, Dnah11, Kif2c, Dgkk, Tacr1, Gja3, Phf11c, Lats2, Col13a1, Tmc7, Ehf, Gipc3, Csrp1, Vps9d1, Xrcc6, Chmp6, Gm5269, Krt36,
Rpl6, Ltbr, Tmem86b, Cdkl2, Psmb4, Lrrc14, Mrpl18, Il13ra1, Tmem167b, Taf12, Zg16, Cyth2, Actrt3, U2surp, Smad3, Zfp846, Nek2, Tcf7l2, Azin1, Klhdc7a, Nicn1, H2bc12, Cnfn, Mchr1, Syndig1l,
Acot9, Ankrd52, Olig3, Plpbp, Nap1l1, Pon2, Ube4a, Ifnl2, Hbp1, Fam161b, Slc7a6, Grik1, Fbxo44, Plekhs1, Slc5a1, Tmem184b, Actb, Rpusd4, Fnbp1l, Poldip3, Mlkl, Slc27a3, Steap1, Ell3, Pigg,
Hcn2, Dip2a, Itga6, Gja1, Mmp2, Lamtor5, Duox2, Slc68a2, Gm10840, Lix1l, Ncmap, Fyb2, Serpine2, Grip1, Ift27, Isg20, Kif17, Tab1, Zfp369, Apobr, Zfp808, Zc3h12d, Ybx2, Tnfaip8l3, 4930432M17Rik,
Zfc3h1, Fcor, Cdc50b, Depp1, Iqcj, Umad1, Prkra, Rsph4a, Nbeal2, Ankrd17, Reps1, Gpr20, Aass, D430019H16Rik, Rbm42, Vash2, Ldlrad4, Scn4b, Lin7c, Ttll10, Pla2g3, Adam3, Itgb1bp2, Strap, Ahdc1,
Nup62cl, Nid2, Ces1a, Bbs5, Dusp23, Hadha, Cimip2b, Lamc3, Cd200, Tsc22d3, Ca5b, Gp5, Kcnk13, 1810024B03Rik, Ttll1, Or5af2, Rabif, Cdc37, Zdhhc6, Trp73, Acin1, Ift122, Krt7, Mrpl33, Dcaf15,
Clec16a, Muc15, Tmem139, H1f10, Tecrl, Nxt1, Sult5a1, Cbx7, Psmc2, Trip11, Or2c1, Ssbp2, Nos1, Vmn1r11, Cklf, Hgfac, Hoatz, Elmo3, Pir, Tssc4, Zfp446, Gm10267, Slc22a1, Lrp3, Apobec3,
4930579F01Rik, Ikzf4, Fbln2, Tnfaip8l1, Ppfia3, Defb14, Phactr1, Hmgb2, Trpv4, Endov, Mgat2, Ifngr2, Kat5, Ptprz1, Acsl1, Tmem126b, Esr2, Ulk2, Rhoj, Hnrnpl, Lypd3, Ccdc157, Klhdc3, Mus81, Adamts19,
Dgkg, Hnrnph1, Or52b4, Nnat, Gnao1, Ube2d3, Atp10a, Nol10, Dcbld1, Gdf1, Kdm4c, Zfp212, Agrp, Ovol1, Blvra, Pxt1, Slc38a10, Tfec, Vdac2, Prdm16, Bach1, Gm20390, Inhca, Txndc12, Slc35b1,
Nlrp1b, Defb43, Mrps21, Fah, Mylk, Siral2, Tmem45a, Rbbp4, Cep120, Trbc2, Tex22, Aste1, Syt12, Thbs4, Birc5, Fgf12, Snrnp27, Il15, Gm16223, Pecam1, Atg4a, Ralgds, Pxmp2, Myh14, C1galt1c1,
Chfr, Slc45a4, Kcnd1, Alkbh6, Commd1, Snx11, Abcc5, Rdh13, Srsf11, Zfp358, Rrm2b, Zfp11, Hmgn5, Utp25, Cpeb3, Wdr45b, Syde1, Sdc4, Nup50, Pbrm1, Nfu1, Gm14322, Snx12, Prrt4, Scly,
B9d1, Pip5kl1, Paqr4, Arsg, Tent2, Syngap1, Phlpp2, Mpeg1, Slc30a10, Dnah14, Utp3, Purb, Bpi, Tmem9, Plxdc2, Ap1s3, Cyb5r2, Mtpn, Satb2, Atpaf1, Nit1, Gm43191, Fbxo4, D16Ertd472e, Adamts2,
Ybx3, Eif4g1, Trappc6b, Rlf, Gltd3, Klrg1, Smad2, Rom1, Crispld2, Ndufaf1, Safb, Slc35f6, Lrig1, Mmp27, Rasl12, Erich1, Gpank1, Atp6v0a4, Arpc5l, Zfp747l1, Dgkz, Rita1, Cgnl1, Inppl1, Dixdc1,
Edc4, Bcap31, Gm10762, Gata1, Vmn1r40, Kif20a, Fn1, Rbm33, Taar7b, Ap3s2, Ace, Igdcc4, Sult6b1, Nup107, Ttc41, Vma21, Rab38, Vwde, Rfwd3, Cdc40, Rab30, Ube2r2, Kif24, Srp68, Bmal2,
Sacm1l, Metrnl, Tmem179b, Gpx8, Tm9sf3, Cldn34c1, Msantd1, Foxm1, Abcb8, Wfdc1, Hfm1, Tanc1, Kiss1r, Golph3l, Fam13b, Trim34b, Pank1, Popdc1, Xntrpc, Ppp1r9b, Rnf38, Lrcol1, Smim24, Ccdc171, Chchd5,
Cdk12, Timm17b, Plxnb2, Cdc23, Slc2a1, Mettl22, Wdr45, Foxred2, Extl3, Fgfr3, 4933424G06Rik, Tecpr2, Zfp248, Pdlim2, Rnf17, Ctbs, Atp6v1d, Adcy3, Gss, Gm17617, Atg2b, Pold4, Perp, Fbxo25, S100a13,
Prkd3, Xpo7, Unc50, Gm42715, Brd10, Hmgcr, Svil, Tmem63c, Rad51d, Bclaf3, Adprm, Mtnd4l, Cyp11a1, Jchain, Rchy1, Cd8b1, Sowaha, Smurf2, Ggt7, Mlf1, Supv3l1, Col12a1, Xrn1, Zc3h14, Cfap91,
Gm10306, Cnpy4, U2af1, Rad21, Diaph2, Zfp786, Gcc1, Tgfbr3, Gast, Ap1b1, Fbxl13, Duxbl1, Cldn7, Ak1, Gm11175, Chst2, Magt1, Uqcc5, H2-Ab1, Mtnap1, Hibch, Wscd1, Ssc4d, Lck, Zdhhc7,
Zfand5, Arl6, Frg2f1, Dmrt1, Slc16a14, Uros, Slc25a27, Prr3, Dennd4b, Dock2, Fbxo48, Lmo4, Stox1, Pcdh1, H2ac25, Nipal1, Card10, Intu, Eef1a1, Bbof1, Bicdl2, Mtfr1l, Crebrf, Slurp1, Ier3ip1,
Saxo6, Olfml1, Akap12, Tmem202, Aph1c, 1700001O22Rik, Tbx20, Cdkn2d, Cd83, Lyrm7, Pskh1, Trav13-2, Gm5111, Ahcyl2, Poln, Foxk1, Ift56, Mrps33, Anpep, Cib2, Tpmt, Sptlc1, Gmfg, Arid5b, Wipi1,
Nom1, Zfp790, Tbc1d12, Mad2l1, Kcne3, Camkv, Gtpbp8, Spmap2l, Mecr, Mgmt, Sowahc, Arrdc4, Slc30a9, Tob1, Synm, Tbcb, Zfp1, 1700113H08Rik, Sh3yl1, Oxnad1, Myo3a, Thap3, Prkcb, Usp27x, 1700102P08Rik,
Rpe, Togaram2, Rhd, Il11, Abl2, Snhg16, Rpain, Gstz1, Clpx, Dnaaf5, Kif5c, Spata6, Slirp, Aff4, Ears2, Sema3f, Galnt9, Cnot4, Cpb1, Aox1, Lrtm3, Gsdme, Slc39a13, Snx10, Il17ra,
Ddb2, Erbin, Fzd6, Limk2, Arid5a, Slc51b, Hsf4, Cdca4, Maf, Fetub, Gm11992, Nr1h2, Chmp2b, Ldhd, Rab24, Vcl, Spdl1, Rab28, Ppargc1a, 1700049E17Rik1, Btbd8, Zfp959, Calr4, Agk, Cd68,
Bpifb4, Dhx40, Morf4l2, Madcam1, Efcab3, Cybrd1, Arl5a, Rnf187, Nosip, Obscn, Tlk2, Oxa1l, R3hdm2, Eif6, Rspo1, Hes5, Gna15, Svop, Paics, Synrg, Sema4d, Bend5, Cthrc1, Pla2g2e, Dcaf1,
Tmem204, Atg2a, Syngr3, Map3k21, Lztfl1, Sumf2, Gpatch3, Catip, Gtse1, Lin54, Zbtb41, Ccdc117, Sod3, Ptgdr, Lgi1, Or5b106, Dync1li2, Cacng5, Fam110b, Hc, Plekho1, Gnpnat1, Npy6r, Ankrd33b, Wls,
Slx4ip, Rit1, Spta1, Rad17, Lrrc52, Rps19bp1, Wdr59, Gadd45a, Oxtr, Myof, Cope, Esrra, Klrb1a, Mag, Hsdl2, Traf5, Rfc5, Fosb, Kctd10, Wfdc17, Zfp513, Casq1, Gm10428, Mindy4, Itfg1,
Bach2, Slc13a2, Hps6, Asf1b, Coq8a, Jagn1, Coq4, Ppp1r9a, Rnf122, Tnfaip8l2, Nop14, Bcl2l2, Ccdc190, Lysmd2, Pdgfrl, Il12rb2, Lap3, Rab11b, Rpap3, Ptprs, Arap2, Tgif2, Gal3st2, Socs3, Sntb2,
Pigq, Nsmce2, Lmtk2, Scamp5, Krt8, Sertad3, Dsg2, Ppp2r5e, Ndnf, Fam149b, Tsfm, Ca12, Clic1, H2-T10, Polr2h, Mgat5, Reep4, Stmn1, Itga4, Krtap20-21, Gm12695, Irgm2, Bok, Abcb10, Eif4a2,
Prss27, Ap2m1, Ferry3, F12, Slc34a3, B3gnt7, Fbxo28, Slc18b1, Ago2, Dock8, Zfp41, Lrp1b, Ankub1, Scap, Rnf39, Exo5, Pilrb2, Rhbdf1, Slc5a4a, Pitpnm1, Utp20
